cloaca
Caenorhabditis elegans, WormBase anatomy annotations

a feature of the male tail, caudal to the proctodeum, where the vas deferens and the intestine open out jointly near the tail tip to discharge their contents.

Identifier: WBbt:0005774
Parent terms: is a male-specific; part of alimentary system
Child terms with annotated genes: cloacal muscle (1)

Genes expressed here (1):
- ptc-3 (Protein patched homolog 3): WBPaper00037993

Further genes annotated to more specific terms (1):
- etr-1 (RRM domain-containing protein)
